# fty720

Organism: Homo sapiens
Source: Harmonizome dataset GeneRIF Biological Term Annotations
Set type: biological term
Association: gene-biological term associations from literature-supported statements describing functions of genes
Measurement: association by literature curation

Genes (10):
ANP32CP, BCL2L11, BID, CXCR4, RUNX2, S1PR1, S1PR5, SPHK1, SPHK2, SPNS2
